FLVCR1-DT
Homo sapiens, Enrichr library lncHUB lncRNA Co-Expression

Set type: genes whose expression correlates most with the named gene across public RNA-seq samples
Resource: https://amp.pharm.mssm.edu/lnchub/

Genes (100):
- LAMTOR2 (late endosomal/lysosomal adaptor, MAPK and MTOR activator 2)
- GALK1 (galactokinase 1)
- OSGIN1 (oxidative stress induced growth inhibitor 1)
- HEXIM2 (HEXIM P-TEFb complex subunit 2)
- MTX1 (metaxin 1)
- PMVK (phosphomevalonate kinase)
- APOC4-APOC2 (APOC4-APOC2 readthrough (NMD candidate))
- LRRC20 (leucine rich repeat containing 20)
- APOC1 (apolipoprotein C1)
- SCLY (selenocysteine lyase)
- LSMEM2 (leucine rich single-pass membrane protein 2)
- COQ5 (coenzyme Q5, methyltransferase)
- GJB1 (gap junction protein beta 1)
- COMMD4 (COMM domain containing 4)
- CCDC142 (coiled-coil domain containing 142)
- HSPB9 (heat shock protein family B (small) member 9)
- PAQR9 (progestin and adipoQ receptor family member 9)
- POLDIP2 (DNA polymerase delta interacting protein 2)
- NAGPA (N-acetylglucosamine-1-phosphodiester alpha-N-acetylglucosaminidase)
- ETFB (electron transfer flavoprotein subunit beta)
- MRPL55 (mitochondrial ribosomal protein L55)
- OGFOD2 (2-oxoglutarate and iron dependent oxygenase domain containing 2)
- SDSL (serine dehydratase like)
- POP5 (POP5 ribonuclease P/MRP subunit)
- ZFAND2B (zinc finger AN1-type containing 2B)
- THPO (thrombopoietin)
- CHST13 (carbohydrate sulfotransferase 13)
- GOLT1A (golgi transport 1A)
- DNPH1 (2'-deoxynucleoside 5'-phosphate N-hydrolase 1)
- NIT1 (nitrilase 1)
- PMF1 (polyamine modulated factor 1)
- VTN (vitronectin)
- PSMC3IP (PSMC3 interacting protein)
- CHCHD5 (coiled-coil-helix-coiled-coil-helix domain containing 5)
- C16orf95 (chromosome 16 open reading frame 95)
- ATP5MC1 (ATP synthase membrane subunit c locus 1)
- FH (fumarate hydratase)
- MRPS24 (mitochondrial ribosomal protein S24)
- GAMT (guanidinoacetate N-methyltransferase)
- C12orf43 (chromosome 12 open reading frame 43)
- DDTL (D-dopachrome tautomerase like)
- CDPF1 (cysteine rich DPF motif domain containing 1)
- MRM1 (mitochondrial rRNA methyltransferase 1)
- TIMM10 (translocase of inner mitochondrial membrane 10)
- METTL23 (methyltransferase 23, arginine)
- GEMIN6 (gem nuclear organelle associated protein 6)
- DNAJC17 (DnaJ heat shock protein family (Hsp40) member C17)
- TMEM177 (transmembrane protein 177)
- MRPL53 (mitochondrial ribosomal protein L53)
- RPA3 (replication protein A3)
- URGCP-MRPS24 (URGCP-MRPS24 readthrough)
- TOMM40L (translocase of outer mitochondrial membrane 40 like)
- CCDC167 (coiled-coil domain containing 167)
- DECR2 (2,4-dienoyl-CoA reductase 2)
- XYLB (xylulokinase)
- MRPL46 (mitochondrial ribosomal protein L46)
- VPS25 (vacuolar protein sorting 25 homolog)
- COA3 (cytochrome c oxidase assembly factor 3)
- F2 (coagulation factor II, thrombin)
- MRPS18B (mitochondrial ribosomal protein S18B)
- NDUFAF8 (NADH:ubiquinone oxidoreductase complex assembly factor 8)
- ZNF511-PRAP1 (ZNF511-PRAP1 readthrough)
- AFMID (arylformamidase)
- PCYT2 (phosphate cytidylyltransferase 2, ethanolamine)
- APOA2 (apolipoprotein A2)
- SIRT4 (sirtuin 4)
- PTGES3L-AARSD1 (PTGES3L-AARSD1 readthrough)
- MPST (mercaptopyruvate sulfurtransferase)
- AHSG (alpha 2-HS glycoprotein)
- GCHFR (GTP cyclohydrolase I feedback regulator)
- NPB (neuropeptide B)
- FUOM (fucose mutarotase)
- CHMP6 (charged multivesicular body protein 6)
- HDDC3 (HD domain containing 3)
- PLA2G12B (phospholipase A2 group XIIB)
- SCAMP3 (secretory carrier membrane protein 3)
- ZNHIT1 (zinc finger HIT-type containing 1)
- PRADC1 (protease associated domain containing 1)
- SNF8 (SNF8 subunit of ESCRT-II)
- LBX2 (ladybird homeobox 2)
- MRPL12 (mitochondrial ribosomal protein L12)
- HINT2 (histidine triad nucleotide binding protein 2)
- MRM3 (mitochondrial rRNA methyltransferase 3)
- TMEM120A (transmembrane protein 120A)
- APOM (apolipoprotein M)
- ATOX1 (antioxidant 1 copper chaperone)
- BPHL (biphenyl hydrolase like)
- SPATA45 (spermatogenesis associated 45)
- DDT (D-dopachrome tautomerase)
- APOC2 (apolipoprotein C2)
- MPND (MPN domain containing)
- PRAP1 (proline rich acidic protein 1)
- EEF2KMT (eukaryotic elongation factor 2 lysine methyltransferase)
- MRPL27 (mitochondrial ribosomal protein L27)
- TACO1 (translational activator of cytochrome c oxidase I)
- PDF (peptide deformylase, mitochondrial)
- AARSD1 (alanyl-tRNA synthetase domain containing 1)
- MRPL58 (mitochondrial ribosomal protein L58)
- MRPL24 (mitochondrial ribosomal protein L24)
- SEPHS2 (selenophosphate synthetase 2)
